# nucleotide-sugar transmembrane transport

Organism: Candidozyma auris
Source: Gene Ontology annotations
Aspect: biological process
Evidence codes: IEA electronic annotation

The directed movement of nucleotide-sugars into, out of or within a cell, or between cells, by means of some agent such as a transporter or pore. Nucleotide-sugars are any nucleotide in which the distal phosphoric residue of a nucleoside 5'-diphosphate is in glycosidic linkage with a monosaccharide or monosaccharide derivative.

Genes annotated directly (2):
- CJI97_001718: acts upstream of or within, IEA
- CJI97_003906: acts upstream of or within, IEA

Further genes annotated to more specific terms (2):
B9J08_001804, B9J08_004745

Identifier: GO:0015780
Parent terms: is a organophosphate ester transport; is a nucleobase-containing compound transport; is a transmembrane transport; is a carbohydrate derivative transport
Child terms with annotated genes: pyrimidine nucleotide-sugar transmembrane transport (2)
